systematic
Homo sapiens, Harmonizome dataset GeneRIF Biological Term Annotations

Set type: biological term
Association: gene-biological term associations from literature-supported statements describing functions of genes
Measurement: association by literature curation

Genes (110):
TAAR1, F2, EZR, SLC6A3, CSNK2A1, AR, TARDBP, TLR7, MT-ND4, TNF, MC4R, FOXM1, PARK7, ASXL1, RBP2, ATP1A2, ALDH1A1, GAD1, WT1, CYP21A2, CEBPA, CYP2C9, FMR1, JAK2, NOS3,
KL, KEL, SRY, RTN4, PLA2G7, TPO, GABRB2, PKHD1, SQSTM1, EDA, SRD5A2, CYP2C19, CPSF6, ERBB2, POLB, IRF5, LRRK2, SLC24A2, RLBP1, APC, LMNA, VDR, CNR1, PTCHD1, TLR9,
APOE, TPH2, ABCB1, DRD2, NAT2, NAT1, EGFR, MMP2, LIPC, ABCG5, TRIM28, SORT1, ADIPOQ, ROCK1, BRAF, FLT3, TG, SLC2A1, LGI1, MMP9, NR3C1, IL13, RBMY1A1, ERCC2, GYPA,
IL6, GLRB, CFTR, HEBP1, TP53, NPM1, SIX3, HFE, MAPT, IFNG, PPP4C, RHOA, CYP2D6, TGFB1, PGR, FGFBP1, TRPV4, TSHR, ALB, C1GALT1, HMOX1, MEIS1, HIF1A, PRKN, F5,
ESR1, KMT2A, ABCG8, ADORA2A, FUS, KCNH2, DSG3, SLC6A4, CST3, ITIH1
